GO term: phospholipid biosynthetic process
Species: Candida tropicalis MYA-3404
Database: Gene Ontology annotations
Description: The chemical reactions and pathways resulting in the formation of a phospholipid, a lipid containing phosphoric acid as a mono- or diester.
Identifier: GO:0008654
Synonyms: phospholipid anabolism; phospholipid biosynthesis; phospholipid formation; phospholipid synthesis
Parent terms: is a phospholipid metabolic process; is a lipid biosynthetic process; is a organophosphate biosynthetic process
Child terms with annotated genes: isopentenyl diphosphate biosynthetic process (1); dolichyl monophosphate biosynthetic process (1); glycerophospholipid biosynthetic process (36)
Aspect: biological process
Evidence codes: IEA electronic annotation

Genes annotated directly: acts upstream of or within, IEA (10):
- INO1 (inositol-3-phosphate synthase)
- CHO1 (CDP-diacylglycerol-serine O-phosphatidyltransferase)
- CTRG_01920 (uncharacterized protein)
- CTRG_04055 (CDP-diacylglycerol--inositol 3-phosphatidyltransferase)
- CTRG_04284 (cardiolipin synthase)
- PSD1 (phosphatidylserine decarboxylase 1)
- PEL1 (CDP-diacylglycerol--glycerol-3-phosphate 3-phosphatidyltransferase)
- PSD2 (phosphatidylserine decarboxylase 2)
- CTRG_05003 (bifunctional diacylglycerol cholinephosphotransferase/ethanolaminephosphotransferase)
- SLC1 (1-acylglycerol-3-phosphate O-acyltransferase)

Further genes annotated to more specific terms (33):
GWT1, MCD4, CTRG_02963, CTRG_00131, SMP3, RER2, CTRG_05775, SPT14, CTRG_05556, CTRG_06238, STT4, ARV1, GPI2, ECM39, CTRG_02511, CTRG_00683, SEC14, CTRG_01915, CTRG_03300, GPI19, CTRG_04862, CTRG_00151, MVD, INP51, CTRG_05289,
GPI1, LPT1, VPS34, PIKA, ALG9, CTRG_02830, CTRG_04730, CTRG_06112
